GO term: gamma DNA polymerase complex
Species: Bos taurus
Database: Gene Ontology annotations
Description: A DNA polymerase complex consisting of a large subunit, responsible for the catalytic activities, and a small accessory subunit. Functions in the replication and repair of mitochondrial DNA.
Identifier: GO:0005760
Parent terms: is a DNA polymerase complex; is a mitochondrial protein-containing complex; part of mitochondrial matrix
Aspect: cellular component
Evidence codes: IBA biological aspect of ancestor; IEA electronic annotation; ISS sequence or structural similarity

Genes annotated directly (2):
- POLG (DNA polymerase gamma, catalytic subunit): part of, IEA; IBA
- POLG2 (DNA polymerase gamma 2, accessory subunit): part of, IEA; ISS; IBA
